Gene list: Duhring Brocq disease
Species: Homo sapiens
Database: Enrichr library Rare Diseases GeneRIF ARCHS4 Predictions
Set type: genes associated with a disease
Resource: https://www.ncbi.nlm.nih.gov/gene/about-generif

Genes (200):
LILRB3, OGFR, BCL3, CAPZB, GNB2, MYO1F, ELF4, DNM2, CTDSP1, SLC15A3, SECTM1, FCGRT, MSN, LILRB2, RASSF5, CYBA, KHNYN, ANXA11, WDR1, LYN, RAPGEF1, MVP, TFEB, GNAI2, ADGRE5,
LGALS9, PRKCD, GRK2, MOB3A, MYH9, ISY1-RAB43, TRAPPC14, HLA-B, S100A11, TYK2, LAMP1, HCLS1, CTSZ, UPF1, ITM2B, ARHGAP4, CYTH4, NFAM1, VSIR, PARP12, RIN3, NCF2, IL13RA1, ARHGAP30, SQOR,
FBRS, PLEKHO2, CRTC2, ABTB1, APOBR, ITGAX, LITAF, PXN, THEMIS2, NLRC5, STXBP2, PIK3R5, NADK, SIRPA, CTSS, SPI1, OSCAR, MAN2B1, RAB5C, SBNO2, PTPN6, LSP1, TAGLN2, XXBAC-BPG246D15.9, RXRA,
STK40, ARHGEF18, HELZ2, NINJ1, IFNGR2, RPS6KA1, FMNL1, CHST15, PLEKHO1, MINK1, WIPF1, EML3, RPS6KA4, KLF13, EHBP1L1, PPP1R18, HLA-C, SDF4, TEP1, NCF1B, TNFAIP2, NUCB1, PILRA, CD4, CORO1A,
GBP2, HLA-A, FOSL2, EHD1, UNC93B1, CEBPB, MYD88, CASP5, OAS1, RELB, SMAP2, LIMK2, ZDHHC5, TNFRSF1A, CDC42SE1, IRF7, RAB35, SLC38A10, TLR2, ZDHHC18, CAPN1, STAT6, HLA-E, WAS, GAK,
TCIRG1, CHMP4B, PML, PPM1M, SUN2, AP5B1, HCK, TLN1, LRP10, TOM1, TMEM127, MGAT1, TRIM25, CD68, ELL, NCF1, TNFRSF1B, TMEM259, TGFB1, MAPKAPK2, NBEAL2, CYTH1, NCF1C, GPSM3, ARSA,
IRF9, TMBIM1, PLCB2, SH3BP1, ADAM8, ARHGAP27, STAT3, COTL1, GMIP, PPARD, GRN, MAP3K11, PSAP, PARP10, ARHGEF1, FGR, PIM3, RNF19B, CSK, VASP, NOD2, EFHD2, APH1A, CSF2RB, RHOG,
NFKB2, SEPTIN9, TFE3, IL4R, SHKBP1, TBC1D2B, TAP1, ZC3H12A, PACSIN2, TICAM1, TNFRSF14, SIPA1, ARRB2, IL10RA, ARAP1, LASP1, SCAMP2, PNPLA6, FURIN, IRF1, TYMP, ARHGAP45, ZYX, LAPTM5, TNIP1
